GB-1
Homo sapiens, Enrichr library DepMap CRISPR GeneDependency CellLines 2023

Set type: genes whose CRISPR knockout reduces the fitness of a cancer cell line
Resource: https://depmap.org/

Genes (455):
AAAS, AARS2, AASDHPPT, ACAD9, ACSL3, ACTR5, ADAT2, ADAT3, AIP, AKIRIN1, ALX3, AMY2A, ANKRD36, AQP7, ARFGEF1, ARHGAP11A, ARHGAP9, ARID1A, ASCC3, ATP5ME, ATP5MG, ATP5MGL, ATP5PF, ATP5PO, ATXN10,
AURKAIP1, BAP1, BARD1, BCS1L, BET1, BNIP2, BOLA3, BRCA2, BRD2, C18ORF21, C1D, C1QBP, C3orf38, C9orf57, CAB39, CACNB3, CAMLG, CARS2, CBLL1, CCDC137, CDC25A, CDS2, CENPO, CENPP, CEP135,
CEP295, CHCHD5, CIAO2A, CNN2, CNOT2, CNPY2, COA3, COA5, COA6, COA7, COIL, COQ2, COQ3, COQ5, COQ7, COX10, COX11, COX18, COX4I1, COX5B, COX6B1, COX6C, COXFA4, CPAMD8, CPAP,
CSK, CTC1, CTDNEP1, CWC25, CXADR, CYC1, DARS2, DDIT3, DDX28, DIDO1, DMAC1, DNLZ, DPPA3, EARS2, ECSIT, EDC4, EEF1A1, EEFSEC, EHMT2, EIF1AY, EIF5AL1, EIF5B, ELAVL1, ELOF1, ENO1,
ERAL1, EXT1, EXT2, EXTL3, FAF2, FAM50A, FARS2, FASTKD5, FCGR1A, FERMT2, FGFR1OP2, FIS1, FOXM1, GADD45GIP1, GATB, GATC, GFM1, GFM2, GIGYF2, GLI1, GLRX5, GMNN, GOLGA8R, GRSF1, GTF3C6,
GTPBP10, GTPBP8, HARS2, HBS1L, HIGD2A, HMGN1, HSD17B10, HSD17B12, HSPA14, IBA57, IGLON5, ILK, IMMT, INTS14, INTS4, ISCA1, ITGAV, ITGB5, JTB, KCTD10, KDM8, KDSR, KIAA1143, KLHL11, KPNA2,
KRABD5, KRT72, KRT8, KRTAP21-1, KRTAP5-3, KRTAP9-3, KRTAP9-6, LARS2, LCE1B, LCE1F, LCE2C, LCMT1, LEMD2, LENG1, LIG1, LIN54, LRRC37A2, LRRC37A3, LRRC37B, LSM12, LSM14A, MAP2K7, MAP3K1, MARCHF5, MATR3,
MDC1, MED10, MED7, METTL1, METTL17, MIPEP, MIX23, MPRIP, MRE11, MRM2, MRM3, MRPL1, MRPL12, MRPL13, MRPL14, MRPL15, MRPL16, MRPL17, MRPL18, MRPL19, MRPL2, MRPL20, MRPL22, MRPL23, MRPL24,
MRPL28, MRPL3, MRPL40, MRPL44, MRPL46, MRPL47, MRPL48, MRPL50, MRPL52, MRPL54, MRPL58, MRPL9, MRPS15, MRPS17, MRPS18B, MRPS18C, MRPS2, MRPS25, MRPS26, MRPS27, MRPS28, MRPS30, MRPS31, MRPS33, MRPS35,
MRPS6, MRPS7, MRPS9, MT1G, MT2A, MTA2, MTERF3, MTERF4, MTFMT, MTG1, MTO1, MTRF1L, NARS2, NCKAP1, NDE1, NDUFA1, NDUFA10, NDUFA13, NDUFA2, NDUFA5, NDUFA6, NDUFA8, NDUFA9, NDUFAF3, NDUFAF4,
NDUFAF6, NDUFAF7, NDUFB1, NDUFB11, NDUFB2, NDUFB4, NDUFB5, NDUFB6, NDUFB8, NDUFC1, NDUFS1, NDUFS2, NDUFS3, NDUFS7, NDUFV1, NDUFV2, NFE2L3, NFU1, NME2, NMS, NOA1, NPM1, NR2C2AP, NSMCE1, NSMCE2,
NSMCE4A, NSUN4, NUBPL, NUP188, NUP35, NUP58, NUTM2A, ODR4, OR10C1, OR4D2, OR6C6, OST4, OXSM, PALB2, PARS2, PDCD5, PDCL, PDCL3, PDE12, PDSS2, PET100, PET117, PFDN4, PINX1, PITRM1,
PKN2, PLEKHM1, PNISR, PNKP, POC1A, POLG, POLG2, POLR1G, POLR3D, POM121, POU2F1, PPA2, PPIH, PPME1, PPP1R1A, PRADC1, PRCC, PRKAR1A, PRORP, PRPF39, PRRC2A, PTCD1, PTK2, PYURF, QRSL1,
RAB6A, RANBP1, RARS2, RASA4, RBM18, RBM33, RCC1L, RCOR2, RHOA, RNF123, RNF168, RNF41, RPL13A, RPL15, RPL21, RPL23A, RPL35A, RPL36A, RPL6, RPL7L1, RPP25L, RPS10, RPS2, RPSA, RPUSD3,
RPUSD4, RRN3, RRP36, RTN4IP1, RTRAF, RTTN, RWDD4, SAP130, SCAF1, SCAF4, SCO2, SERF2, SERINC4, SFTA2, SHOC2, SLC25A19, SLC25A26, SLC25A51, SLC31A1, SLC35A2, SLC35B2, SLIRP, SMG1, SMS, SNRPA,
SNRPD3, SOCS3, SOCS5, SPCS1, SPINT1, SPRR1B, SPTSSA, SSBP1, SSBP3, STARD7, STN1, SUMO2, SYNCRIP, TAF1D, TBC1D28, TEAD1, TEDC1, TEDC2, TEFM, TEN1, TFB1M, THOC6, THRAP3, TIMMDC1, TLN1,
TMEM242, TMSB10, TMX2, TOMM70, TOX4, TPRKB, TRIR, TRMT10C, TRMT6, TRMT61A, TRNAU1AP, TRUB2, TSEN34, TUBD1, TUBE1, TWNK, TXNRD1, UBA5, UBE2S, UBE2V1, UBIAD1, UFC1, UFL1, UFM1, UNC50,
UQCC3, UQCR10, UQCR11, UQCRB, UQCRQ, UTP14A, VCF2, VCL, VEZT, VPS4A, VPS52, WARS2, WDR36, WDR70, WWTR1, XKR8, XRCC2, XRCC4, XYLT2, YAP1, YEATS2, YTHDF2, YWHAZ, ZBTB12, ZBTB39,
ZBTB7A, ZC3H13, ZFX, ZNF593, ZNHIT1
